Cell type: Cytotoxic CD8+ T cell, Blood, Breast Cancer
Species: Homo sapiens
Database: CellMarker 2.0
Cell Ontology: CL:0000794
Papers: Landscape of the Peripheral Immune Response Induced by Local Microwave Ablation in Patients with Breast Cancer. Advanced science (Weinheim, Baden-Wurttemberg, Germany) 2022 (PMID 35403824)
Tissue: Blood
Condition: Breast Cancer

Marker genes (9):
- GZMB (granzyme B): experiment (PMID 35403824)
- FGFBP2 (fibroblast growth factor binding protein 2): experiment (PMID 35403824)
- GZMH (granzyme H): experiment (PMID 35403824)
- GNLY (granulysin): experiment (PMID 35403824)
- KLRG1 (killer cell lectin like receptor G1): experiment (PMID 35403824)
- CCL5 (C-C motif chemokine ligand 5): experiment (PMID 35403824)
- TRGC2 (T cell receptor gamma constant 2): experiment (PMID 35403824)
- GZMA (granzyme A): experiment (PMID 35403824)
- NKG7 (natural killer cell granule protein 7): experiment (PMID 35403824)
